Organism: Homo sapiens
Source: miEAA, miRWalk GO mature

microRNAs (9):
- hsa-miR-215-5p
- hsa-miR-192-5p
- hsa-let-7a-5p
- hsa-miR-124-3p
- hsa-miR-26b-5p
- hsa-miR-155-5p
- hsa-miR-30a-5p
- hsa-miR-1-3p
- hsa-miR-877-3p

microRNA set: GO0071985 multivesicular body sorting pathway
